# supramolecular fiber

Organism: Xenopus tropicalis
Source: Gene Ontology annotations
Aspect: cellular component
Further genes annotated only to more specific terms: 394
Evidence codes: IEA electronic annotation

A polymer consisting of an indefinite number of protein or protein complex subunits that have polymerised to form a fiber-shaped structure.

Genes annotated directly (3):
- des (desmin, gene 1): located in, IEA
- LOC100493774 (myosin-10): located in, IEA
- myh11 (myosin heavy chain 11): located in, IEA

Identifier: GO:0099512
Parent terms: is a supramolecular polymer
Child terms with annotated genes: microfibril (6); myosin filament (21); contractile muscle fiber (123); elastic fiber (6); cytoophidium (2); collagen beaded filament (2); polymeric cytoskeletal fiber (271)
